Organism: Candida albicans SC5314
Source: Gene Ontology annotations
Aspect: molecular function
Evidence codes: IBA biological aspect of ancestor; IEA electronic annotation

Genes annotated directly (2):
- SIR2 (Sir2p): enables, IBA
- HST1: enables, IEA; IBA

GO term: histone H3K9 deacetylase activity, NAD-dependent
Catalysis of the reaction: histone H3 N6-acetyl-L-lysine (position 9) + NAD+ + H2O = histone H3 L-lysine (position 9) + 2''-O-acetyl-ADP-D-ribose + nicotinamide. This reaction transfers an acetyl group attached to a lysine residue in H3K9 to NAD, producing nicotinamide.
Identifier: GO:0046969
Synonyms: NAD-dependent H3-K9 histone deacetylase activity; NAD-dependent histone deacetylase activity (H3-K9 specific); NAD-dependent histone H3K9 deacetylase activity
Parent terms: is a histone deacetylase activity, NAD-dependent; is a histone H3K deacetylase activity
